Oxybasis rubra: curated Gene Ontology annotations
Source: UniProt-GOA
Evidence codes: ISS sequence or structural similarity

ATP hydrolysis activity (molecular function, GO:0016887)
- Q39596 (Actin): enables, ISS
